Gene list: inner ear receptor cell development
Species: Homo sapiens
Database: Harmonizome dataset GO Biological Process Annotations 2025
Description: The process whose specific outcome is the progression of an inner ear receptor cell over time, from its formation to the mature structure. Cell development does not include the steps involved in committing a cell to a specific fate. (Gene Ontology, GO_0060119)
Link: http://amigo.geneontology.org/amigo/term/GO:0060119
Set type: biological process
Association: gene-biological process associations from curated gene annotations
Measurement: association by literature curation

Genes (9):
ADGRV1, GRXCR1, IFT88, PDZD7, SLC4A7, TOMT, TSKU, USH1C, WHRN
